outer dense plaque of desmosome
Xenopus laevis, Gene Ontology annotations

The desmosomal part containing plakoglobins, plakophilins, the N-termini of desmoplakins, as well as the cytoplasmic tails of the desmosomal cadherins, which together attach the plaque to the plasma membrane.

Identifier: GO:0090636
Parent terms: is a cellular anatomical structure; part of desmosome
Aspect: cellular component
Evidence codes: ISS sequence or structural similarity

Genes annotated directly (2):
- actn1.S (actinin alpha 1 S homeolog): located in, ISS
- actn1.L (actinin alpha 1 L homeolog): located in, ISS
